# Diamond-Blackfan anemia

Organism: Homo sapiens
Source: Orphanet rare diseases and associated genes

Blackfan-Diamond anemia (DBA) is a congenital aregenerative and often macrocytic anemia with erythroblastopenia.

Associated genes (26):
- RPS26 (ribosomal protein S26): disease-causing germline mutation(s), PMID:20301769
- RPL35A (ribosomal protein L35a): disease-causing germline mutation(s), PMID:20301769
- RPL15 (ribosomal protein L15): disease-causing germline mutation(s), PMID:20301769 PMID:23812780
- RPS28 (ribosomal protein S28): disease-causing germline mutation(s) (loss of function), PMID:24942156
- RPS17 (ribosomal protein S17): disease-causing germline mutation(s), PMID:20301769
- RPS29 (ribosomal protein S29): disease-causing germline mutation(s) (loss of function), PMID:24829207
- TSR2 (TSR2 ribosome maturation factor): disease-causing germline mutation(s) (loss of function), PMID:24942156
- RPL5 (ribosomal protein L5): disease-causing germline mutation(s), PMID:20301769
- HEATR3 (HEAT repeat containing 3): disease-causing germline mutation(s), PMID:35213692
- GATA1 (GATA binding protein 1): disease-causing germline mutation(s) (loss of function), PMID:24952648 PMID:22706301
- RPL8 (ribosomal protein L8): disease-causing germline mutation(s) (loss of function), PMID:34961992
- RPS7 (ribosomal protein S7): disease-causing germline mutation(s), PMID:20301769
- RPL27 (ribosomal protein L27): candidate gene tested, (not yet assessed) PMID:25424902
- RPL9 (ribosomal protein L9): disease-causing germline mutation(s), PMID:31799629
- RPS27 (ribosomal protein S27): candidate gene tested, (not yet assessed) PMID:25424902
- RPL35 (ribosomal protein L35): disease-causing germline mutation(s), PMID:28280134
- RPS10 (ribosomal protein S10): disease-causing germline mutation(s), PMID:20301769
- RPL26 (ribosomal protein L26): disease-causing germline mutation(s), PMID:20301769 PMID:22431104
- RPL31 (ribosomal protein L31): candidate gene tested, (not yet assessed) PMID:25042156
- RPS15A (ribosomal protein S15a): disease-causing germline mutation(s) (loss of function), PMID:27909223
- RPL18 (ribosomal protein L18): disease-causing germline mutation(s), PMID:28280134
- RPS19 (ribosomal protein S19): disease-causing germline mutation(s), PMID:20301769
- RPS20 (ribosomal protein S20): disease-causing germline mutation(s), PMID:32790018
- RPL11 (ribosomal protein L11): disease-causing germline mutation(s), PMID:20301769
- RPS24 (ribosomal protein S24): disease-causing germline mutation(s), PMID:20301769
- ADA2 (adenosine deaminase 2): disease-causing germline mutation(s), PMID:30503522

Identifier: ORPHA:124
Parent terms: is a Orofacial clefting syndrome; is a Disorder of purine metabolism; is a Rare syndromic intellectual disability without multiple congenital anomalies/dysmorphic syndrome; is a Polymalformative genetic syndrome with increased risk of developing cancer; is a Rare constitutional aplastic anemia
